Organism: Homo sapiens
Source: miEAA, miRPathDB GO Biological process mature

microRNAs (8):
hsa-miR-214-3p hsa-miR-30e-3p hsa-miR-30a-5p hsa-miR-186-5p hsa-miR-100-5p hsa-miR-30a-3p hsa-let-7c-3p hsa-miR-17-5p

microRNA set: dosage compensation by inactivation of X chromosome
